glycosaminoglycan binding
Macaca mulatta, Gene Ontology annotations

Binding to a glycan (polysaccharide) containing a substantial proportion of aminomonosaccharide residues.

Identifier: GO:0005539
Parent terms: is a carbohydrate derivative binding
Child terms with annotated genes: heparin binding (103); chondroitin sulfate binding (7); peptidoglycan binding (15); heparan sulfate binding (6)
Aspect: molecular function
Evidence codes: IBA biological aspect of ancestor; IEA electronic annotation

Genes annotated directly (3):
- CRISPLD2 (cysteine rich secretory protein LCCL domain containing 2): enables, IBA; IEA
- TGFBR3 (transforming growth factor beta receptor 3): enables, IBA
- TGFBR3L (transforming growth factor beta receptor 3 like): enables, IBA

Genes annotated directly: enables, IEA (14):
EGFLAM, SPOCK2, CCDC80, VIT, SERPINE2, GZMK, DCN, NDNF, SHH, ENG, PRNP, TGFBR2, BGN, EXTL2

Further genes annotated to more specific terms (120):
A0A5F7ZAL9 A0A5F8ADS5 A0A5F8AV76 AAMP ADAMTS1 ADAMTS15 ADAMTS5 ADGRE2 ADGRG1 ALK ANG AOC1 APLP1 APLP2 APOA5 APOB APOE APP AZU1 BMP4 CCN1 CCN2 CCN3 CCN4 CCN5
CCN6 CFH CHRD CLEC3B COL25A1 COL5A1 COL5A3 COMP CTSG CXCL10 CXCL11 CXCL13 CXCL8 DPYSL3 ECM2 EFEMP2 ELANE EVA1C F2 FBN1 FGF1 FGF10 FGFBP3 FGFR1 FGFRL1
FURIN GFRA2 GPNMB GREM2 HBEGF HK1 HRG HSD17B12 IMPG2 JCHAIN LIPH LIPI LPL LRPAP1 LTF LYSMD3 MDK MPO MSTN NELL1 NELL2 NOD1 NOD2 NRTN PCOLCE
PCOLCE2 PDCD5 PF4 PGLYRP1 PGLYRP2 PGLYRP3 PGLYRP4 PLA2G2D POSTN PPIA PRELP PTCH1 PTN PTPRC PTPRS REG3G REG4 RNASE7 RPL22 RSPO2 RSPO3 RTN4R RTN4RL1 SELP SFRP1
SLIT1 SLIT2 SLIT3 SMOC1 SMOC2 SNRPA1 THBS1 THBS2 THBS3 THBS4 TLR2 TMEM41A TNFRSF11B TNXB TREM2 TWSG1 VEGFA ZG16 ZNF207 ZNF346
